Set: increased body size
Species: Mus musculus (genes given as human orthologs)
Database: Harmonizome dataset MPO Gene-Phenotype Associations
Description: larger than average body weight, height and/or length of an organism compared to controls (Mammalian Phenotype Ontology, MP_0001264)
Link: http://www.informatics.jax.org/searches/Phat.cgi?id=MP:0001264
Set type: phenotype
Association: gene-phenotype associations from phenotyping studies of knockout mice
Measurement: association by various assays depending on phenotype

Genes (240):
BBS12, MMP9, THBS3, LDLR, BBS5, PPP1R3A, WDTC1, TERF2IP, SMAD3, PEX11A, PTPN3, ALG13, RRAS2, CDKN1A, MC3R, BRCA1, PPARA, PYY, ATP8A1, CTF1, DRG2, NPY1R, KRT7, FGL1, NPY5R,
EPB41L5, PER2, GSTP1, FMR1, PCSK1, RB1, STAT5B, ALPI, ROCK1, SLC2A8, CDKN2C, OCA2, BRS3, PRKCI, PDE3B, LPL, EPM2A, NHLH2, GNAS, TCEAL9, TACR3, GRM8, IAPP, ACADVL, IGF2R,
TXNDC2, MSTN, GDF15, BBS4, GCK, CSF2, MTUS1, AFF4, INHBA, NPR3, PDE6B, CEACAM1, NPY2R, KLF6, CINP, UBE3A, NPB, DDI2, IRS2, BBS1, ZMIZ2, COL2A1, SGCB, AR, CBL,
CRH, IGFBP3, NGFR, PTPN13, TLR5, STC2, MEP1B, DIO1, SNAP47, SMARCA2, HDC, HTR2C, DRD2, MRAP2, ATXN2, KPTN, GUCY2C, HFE, GNRHR, ANXA7, TTC39B, AHR, ASIP, DDO, GPC3,
RNF10, FSHR, BLOC1S6, SERF1A, GPR39, GCG, TRPC1, NUAK2, PANK1, XYLB, DNM1L, HNF4G, ANKRD26, MC4R, ESR2, BRD2, SIM1, DMXL2, SQSTM1, CSPG4, HTR1B, KLHDC2, GHR, SERPINA12, LHCGR,
SPTBN2, MARVELD2, CSMD1, EYA3, ZC3H4, CEP19, PTGS2, FAS, ALS2, CACNA1E, LEPR, TNF, PRLHR, BAG3, MKKS, CLOCK, SPTBN1, GRB10, AGRP, FFAR2, ADIPOQ, ESR1, BBIP1, SLC47A1, THRA,
GPR12, SELENOM, NCOA1, CORIN, IDUA, ACE, SNRPN, B3GNT5, TRIM32, FGF21, ICAM1, PPM1L, ALMS1, HPRT1, STAT3, OMA1, VIM, RSBN1, PREP, SCIMP, CPE, B9D1, TYK2, CRTC1, PRLH,
SOST, DLL1, MTHFD1, BDNF, PLEKHA1, PRKAR2B, PEG3, PTCH1, ANGPTL6, PITX3, TUB, ITPR3, PLSCR3, NTSR1, IL5, RAPGEF3, LIN9, PNPLA2, TRPV1, SHANK3, CDK4, COL1A1, IL6, NEIL1, AZGP1,
RAI1, H19, MECP2, NOS2, SLC6A9, POMC, IL1R1, ZEB1, AGA, HOXC10, BBS2, OPRM1, CER1, CELF4, KDM3A, CBX7, PTGER1, GHRHR, TTC8, SPRN, BCAM, NMU, CARTPT, RDH16, LTA,
HDAC6, LEP, CDKN1B, NOS3, SMG1, FEN1, TGM2, NCOA3, CYP19A1, RYR1, TSFM, SOCS2, PDXK, KSR2, HRH1
